# abnormal mitotic cell cycle regulation upon nitrogen source shift

Organism: Schizosaccharomyces pombe
Source: PomBase single-locus phenotype annotations

A cellular response phenotype observed in the vegetative growth phase of the life cycle in which the regulation of the mitotic cell cycle when cells are shifted from one nitrogen source to another. Normally, cell division is delayed upon shifting from a poor to a rich nitrogen source, and accelerated upon shifting from a rich to a poor nitrogen source.

Genes whose perturbation gives this phenotype (5):
- ark1 (aurora kinase): ark1-as3 (amino_acid_mutation, Not assayed or wild type, microscopy) PMID:21965528
- rhb1 (Rheb GTPase Rhb1): rhb1-GS (amino_acid_mutation, Not assayed or wild type, microscopy) PMID:25639242
- ssp1 (calcium/calmodulin-dependent (CaMKK) protein kinase Ssp1): ssp1delta (deletion, microscopy) PMID:25639242
- sty1 (mitogen-activated protein kinase Sty1): sty1-1 (unknown, Not assayed or wild type, microscopy) PMID:21965528
- wee1 (protein kinase Wee1): wee1-50 (amino_acid_mutation, Not assayed or wild type, microscopy) PMID:24047646

Further genes annotated to more specific terms (6):
amk2, cbs2, ckk2, ssp2, tsc1, tsc2

Identifier: FYPO:0005206
Synonyms: abnormal cell cycle regulation upon nitrogen source shift; abnormal cell cycle regulation upon nitrogen source shift during mitotic cell cycle; abnormal mitotic cell cycle regulation during cellular response to nitrogen source shift; abnormal mitotic cell cycle regulation upon nitrogen source shift during vegetative growth
Parent terms: is a abnormal regulation of mitotic cell cycle
Child terms with annotated genes: attenuated change in cell size at division upon shift to poor nitrogen source (8)
